Organism: Homo sapiens
Source: DisGeNET, curated associations
Class: Disease or Syndrome

Associated genes (4):
- IDH1 (isocitrate dehydrogenase (NADP(+)) 1): score 0.79; CTD, GENOMICS_ENGLAND, ORPHANET; 2 papers
- IDH2 (isocitrate dehydrogenase (NADP(+)) 2): score 0.77; CTD, GENOMICS_ENGLAND, ORPHANET; 2 papers
- PTH1R (parathyroid hormone 1 receptor): score 0.65; ORPHANET, UNIPROT; 2 papers
- PTPN11 (protein tyrosine phosphatase non-receptor type 11): score 0.41; CTD; 2 papers

Disease: Enchondromatosis
UMLS: C0014084
